# BRWD1

Organism: Homo sapiens
Source: miEAA, miRTarBase mature

microRNAs (67):
- hsa-miR-106b-5p
- hsa-miR-10b-3p
- hsa-miR-124-3p
- hsa-miR-1271-5p
- hsa-miR-128-3p
- hsa-miR-1283
- hsa-miR-130a-3p
- hsa-miR-130a-5p
- hsa-miR-130b-3p
- hsa-miR-132-3p
- hsa-miR-146a-5p
- hsa-miR-146b-5p
- hsa-miR-15a-5p
- hsa-miR-16-1-3p
- hsa-miR-182-5p
- hsa-miR-183-5p
- hsa-miR-187-5p
- hsa-miR-192-5p
- hsa-miR-19a-3p
- hsa-miR-19b-3p
- hsa-miR-212-3p
- hsa-miR-215-5p
- hsa-miR-221-3p
- hsa-miR-222-3p
- hsa-miR-23a-3p
- hsa-miR-23b-3p
- hsa-miR-23c
- hsa-miR-2467-3p
- hsa-miR-301a-3p
- hsa-miR-301b-3p
- hsa-miR-31-3p
- hsa-miR-331-5p
- hsa-miR-33a-5p
- hsa-miR-3666
- hsa-miR-3678-3p
- hsa-miR-3942-3p
- hsa-miR-4256
- hsa-miR-4261
- hsa-miR-4295
- hsa-miR-433-3p
- hsa-miR-4463
- hsa-miR-4494
- hsa-miR-4501
- hsa-miR-4504
- hsa-miR-454-3p
- hsa-miR-4678
- hsa-miR-4712-3p
- hsa-miR-4750-3p
- hsa-miR-4762-3p
- hsa-miR-5008-3p
- hsa-miR-5100
- hsa-miR-542-3p
- hsa-miR-548c-3p
- hsa-miR-548v
- hsa-miR-589-5p
- hsa-miR-593-5p
- hsa-miR-634
- hsa-miR-642a-3p
- hsa-miR-642b-3p
- hsa-miR-6737-3p
- hsa-miR-6804-3p
- hsa-miR-7153-5p
- hsa-miR-7157-3p
- hsa-miR-759
- hsa-miR-875-3p
- hsa-miR-892c-5p
- hsa-miR-96-5p
